neurodevelopmental disorder with microcephaly and dysmorphic facies
Homo sapiens, GenCC gene-disease validity submissions

Identifier: MONDO:0032942

Genes (2):
- LMBRD2 (LMBR1 domain containing 2): moderate (autosomal dominant, Franklin by Genoox) PMID:32820033
- SPOP (speckle type BTB/POZ protein): moderate (autosomal dominant, Ambry Genetics); moderate (autosomal dominant, Illumina) PMID:27930311 PMID:32109420; strong (autosomal dominant, Labcorp Genetics (formerly Invitae)) PMID:24796539 PMID:32109420; strong (autosomal dominant, G2P) PMID:32109420; 2 more
